Organism: Homo sapiens
Source: ChEA3 tissue library, colon
Content: genes co-expressed with the factor in samples of this tissue

Co-expressed genes (300):
PPP1R15A, EGR1, JUN, JUND, CSRNP1, PER1, FOS, NR4A1, DUSP1, IER2, CH507-42P11.8, JUNB, PLK3, TSPYL2, KLF6, PLEKHG2, ZFP36, ATF3, OTUD1, NFKBIZ, HSPA1A, CD69, KLF4, TNFAIP3, RHOB,
SOCS3, DUSP2, RGCC, DNAJB1, NFKBIA, SIK1, YPEL5, KLF2, SLC25A25, C11orf96, DNAJA4, MYLIP, TAMALIN, ADRA2B, SRSF7, TSC22D3, HSPH1, IER5, IQCN, CLK1, DLL1, DUSP8, RGS1, RPL31P47, NPIPB3,
THBD, APOLD1, NXF1, BAG3, HSPA1B, UBC, PPP1R15B, EGR3, ZC3H12A, ASTL, MIDN, PPP1R2C, KDM2A, ZFP36L2, GADD45B, GARIN4, CITED2, CXCL2, RP11-779O18.2, SRSF5, BTG2, RP11-326C3.4, TULP2, BRD2, NCOA7,
CLDN5, MYADM, SFRP2, PIM1, PELI1, RP11-231C14.4, H1-10, MCL1, PER2, DDX39A, KDM6B, IFITM5, DDIT3, GOLGA8A, MAPK8IP3, KLF11, HEXIM1, MAP3K8, RALGDS, HERPUD1, BTG1, NPIPB5, DPPA5P4, RRAD, MAN2C1,
MRNIP, DEPP1, PNRC1, ARID5A, NR4A2, ID4, TCIM, PHF1, CXCR4, ADAMTS1, HSPA6, ZFAND5, SPRY1, FBXL14, TEX14, LTBP4, CBX4, MAP1LC3B, RELB, MTMR9LP, PTGER4, PTGDS, CCN1, FBRS, NFIL3,
NPIPA1, SOCS1, CASKP1, PIM3, COL14A1, ZFP36L1, NFKB2, CYYR1, RELT, SIN3B, GOLGA8B, RRP12, TAF1C, ERN1, REXO1, KRT24, SNRNP70, ZNF703, ASXL1, PLVAP, AKAP17A, H3-3B, RP11-475C16.1, AQP1, EML3,
RP13-228J13.6, CLASRP, ZC3H12D, IRF8, EGR2, JMJD7-PLA2G4B, SGSM2, MAN2A2, FBLN1, CFD, MAFB, TUBGCP6, ZNF10, TMEM259, TMEM100, ARRDC3, HSPA1L, CD83, ZMIZ2, TSPOAP1, FAM193B, PNP, TNS2, CCNL2, ZNF394,
IRF1, RSPO3, GABBR1, CROCC, KLF9, AEBP1, CCL3, RSRC2, ADM, IFRD1, CEACAMP3, AC255361.1, NOTCH4, ZBTB10, RP11-488L18.4, LMNA, STING1, ADAMTSL4, EIF4A3, CCDC88B, PNKP, HBEGF, ZNF331, RHOT2, CDK11A,
PLEKHG1, RASD1, ICOS, BHLHE40, C2CD4B, ICAM1, SNAI1, PCED1A, BICRA, TTLL3, CXCL12, RAPGEF3, NOD1, EIF5, NFATC2, SAFB2, PAN2, GAS6, CCN5, NOP53, PKD1P6, CWC25, SERTAD1, PI16, MGP,
GADD45A, CEBPD, MNT, NR1H2, SOD3, SPATA2, MAP3K6, AC234582.2, IFFO2, FLT1, SF1, TBC1D27P, SLIT3, SRSF4, JDP2, TRA2B, AKAP8, ADCY4, RGS5, COL18A1, RBBP6, SH3TC1, SFMBT2, POFUT2, HSF4,
MKNK2, ADAMTS10, ENGASE, NLRC5, PIGA, PMAIP1, MMRN2, NISCH, ATF4, CLUHP3, FBLN2, CENPUP2, SELE, RPS2P5, CCDC9, SOX17, QTRT1, CFH, NOTCH1, D2HGDH, KMT2B, ITPRIP, RCAN2, PILRB, MAMDC4,
ARMC5, H6PD, APBB3, RELA, ZFAND2A, LMCD1, LCN10, MLLT6, PLXDC1, FLYWCH1, RAPGEF1, TLE1, NPIPB11, HIP1R, BRD4, MIDEAS, KIFC2, VEGFD, FAM107A, PLA2G6, FOSL2, RERGL, ZNF266, ACAP3, IRGC

Transcription factor: FOSB (FosB proto-oncogene, AP-1 transcription factor subunit)
